# decreased Lys63-specific deubiquitinase activity

Organism: Schizosaccharomyces pombe
Source: PomBase single-locus phenotype annotations

A molecular function phenotype in which the observed rate of Lys63-specific deubiquitinase activity is decreased.

Genes whose perturbation gives this phenotype (2):
- mug105 (ubiquitin-fold modifier-specific protease): mug105-D185G (amino_acid_mutation, Not assayed or wild type, Enzyme assay data) PMID:35058438; mug105-D185S (amino_acid_mutation, Not assayed or wild type, Enzyme assay data) PMID:35058438
- sst2 (AMSH-like ubiquitin-specific protease): sst2-D315N (amino_acid_mutation, Not assayed or wild type, Enzyme assay data) PMID:26368668; sst2-F403A (amino_acid_mutation, Not assayed or wild type, Enzyme assay data) PMID:26368668; sst2-F403W (amino_acid_mutation, Not assayed or wild type, Enzyme assay data) PMID:26368668

Identifier: FYPO:0005106
Synonyms: reduced Lys63-specific deubiquitinase activity
Parent terms: is a decreased catalytic activity; is a abnormal Lys63-specific deubiquitinase activity
